Gene set: methionine metabolism
Species: Homo sapiens
Database: Harmonizome dataset KEGG Pathways
Set type: pathway
Association: protein-pathway associations from curated pathways
Measurement: association by literature curation

Genes (17):
MTFMT, TAT, DNMT1, DNMT3A, MTAP, CTH, MARS2, MAT1A, MAT2B, BHMT, SRM, CBS, AMD1, AHCY, MARS1, DNMT3B, MTR
